Organism: Drosophila melanogaster
Source: Gene Ontology annotations
Aspect: biological process
Evidence codes: IBA biological aspect of ancestor; IDA direct assay; IEA electronic annotation; IGI genetic interaction; ISS sequence or structural similarity

Genes annotated directly (4):
- Rap2l (Ras-associated protein 2-like): involved in, IEA; ISS; IBA
- PDZ-GEF (PDZ domain-containing guanine nucleotide exchange factor): involved in, IBA
- C3G (C3G guanyl-nucleotide exchange factor): involved in, IBA
- Rap1 (Rap1 GTPase): involved in, IGI with Epac PMID:15856025; IDA PMID:9356476; IEA; IBA

GO term: Rap protein signal transduction
An intracellular signaling cassette in which a small monomeric GTPase of the Rap subfamily relays a signal.
Identifier: GO:0032486
Parent terms: is a small GTPase-mediated signal transduction
